# ciliopathy

Organism: Homo sapiens
Source: DISEASES (Jensen lab), knowledge channel; confidence from 1 to 5

A syndrome associated with mutations encoding defective proteins, which result in either abnormal function formation or function of cilia.

Genes annotated directly: confidence 5, MedlinePlus | confidence 4, UniProtKB-KW (42):
- DNAI2 (dynein axonemal intermediate chain 2)
- DNAL1 (dynein axonemal light chain 1)
- DNAH5 (dynein axonemal heavy chain 5)
- DNAJB13 (DnaJ heat shock protein family (Hsp40) member B13)
- CCNO (cyclin O)
- RSPH3 (radial spoke head 3)
- HYDIN (HYDIN axonemal central pair apparatus protein)
- NME8 (NME/NM23 family member 8)
- ZMYND10 (zinc finger MYND-type containing 10)
- CCDC40 (coiled-coil domain 40 molecular ruler complex subunit)
- DNAAF1 (dynein axonemal assembly factor 1)
- DRC4 (dynein regulatory complex subunit 4)
- DNAAF4 (dynein axonemal assembly factor 4)
- STK36 (serine/threonine kinase 36)
- DNAAF6 (dynein axonemal assembly factor 6)
- MCIDAS (multiciliate differentiation and DNA synthesis associated cell cycle protein)
- DNAAF3 (dynein axonemal assembly factor 3)
- FOXJ1 (forkhead box J1)
- DRC1 (dynein regulatory complex subunit 1)
- DNAAF2 (dynein axonemal assembly factor 2)
- DNAH7 (dynein axonemal heavy chain 7)
- DNAH9 (dynein axonemal heavy chain 9)
- NME5 (NME/NM23 family member 5)
- DNAH11 (dynein axonemal heavy chain 11)
- CFAP74 (cilia and flagella associated protein 74)
- CFAP298 (cilia and flagella associated protein 298)
- GAS2L2 (growth arrest specific 2 like 2)
- CCDC39 (coiled-coil domain 39 molecular ruler complex subunit)
- DNAAF5 (dynein axonemal assembly factor 5)
- RSPH1 (radial spoke head component 1)
- DNAH1 (dynein axonemal heavy chain 1)
- CFAP300 (cilia and flagella associated protein 300)
- DRC2 (dynein regulatory complex subunit 2)
- TP73 (tumor protein p73)
- TTC12 (tetratricopeptide repeat domain 12)
- DAW1 (dynein assembly factor with WD repeats 1)
- DNAI1 (dynein axonemal intermediate chain 1)
- NEK10 (NIMA related kinase 10)
- LRRC56 (leucine rich repeat containing 56)
- RSPH4A (radial spoke head component 4A)
- SPAG1 (sperm associated antigen 1)
- RSPH9 (radial spoke head component 9)

Genes annotated directly: confidence 5, MedlinePlus (42):
RPGRIP1L TMEM231 ZNF423 SPEF2 MKS1 CEP41 RPGR AHI1 CSPP1 POC1B TCTN2 B9D2 CEP290 KIAA0586 CFAP54 PDE6D DNAH10 CPLANE1 NPHP1 TMEM216 B9D1 KATNIP ARL13B TCTN1 OFD1
TMEM237 CFAP221 CFAP57 IFT172 C2CD3 KIF7 TMEM67 TUBB4B CC2D2A IFT74 TMEM107 TMEM138 CEP104 TTC21B TCTN3 CEP120 INPP5E

Genes annotated directly: confidence 4, UniProtKB-KW (9):
CENPF, CLXN, ODAD2, ODAD1, ODAD4, DNAAF19, ODAD3, DNAAF11, BRWD1

Further genes annotated to more specific terms (20):
ALMS1, ARL6, BBIP1, BBS1, BBS10, BBS12, BBS2, BBS4, BBS5, BBS7, BBS9, CCDC28B, CFAP418, IFT27, LZTFL1, MKKS, SDCCAG8, TRIM32, TTC8, WDPCP

Identifier: DOID:0060340
Synonyms: ciliopathies
Parent terms: is a monogenic disease; is a syndrome; is a Multiple Abnormalities
Child terms with annotated genes: Alstrom syndrome (1); Joubert syndrome (34); Meckel syndrome (8); Bardet-Biedl syndrome (25); Ciliary Motility Disorders (61)
